Disease: nuclear type mitochondrial complex I deficiency 1
Species: Drosophila melanogaster
Database: Alliance of Genome Resources disease annotations
Description: A nuclear type mitochondrial complex I deficiency that has material basis in homozygous or compound heterozygous mutation in the NDUFS4 gene on chromosome 5q11.2.
Identifier: DOID:0112074
Synonyms: MC1DN1
Parent terms: is a autosomal recessive disease; is a nuclear type mitochondrial complex I deficiency
Evidence codes: IEA electronic annotation

Associated genes (1):
- ND-18 (NADH dehydrogenase (ubiquinone) 18 kDa subunit): implicated via orthology, IEA based on NDUFS4 (Hsa)
